Endopeptidase Activity (GO:0004175)
Homo sapiens, Enrichr library GO Molecular Function 2026

Set type: genes annotated to a Gene Ontology molecular function
Resource: http://www.geneontology.org/

Genes (335):
CORIN, DPP4, USP13, MEP1B, MMP25, PSMB11, PHEX, MIPEP, MALT1, ASPRV1, KLK13, PCSK1, CPNE1, CASP6, ACE2, MMP26, KLK6, MASP1, YME1L1, PAPPA2, ADAM12, PCSK4, TLL2, JMJD7, ADAMTS8,
IMMP1L, USP49, TLL1, USP5, ASTL, ATG4C, TMPRSS6, PIP, MMP13, PRRG4, OVCH2, GZMB, CTSO, PRSS48, AZU1, HTRA2, KLK8, MMP19, C1RL, ADAMTS7, PRSS1, MMP24, PGA3, CELA2A, ACOT2,
NLRP1, CMA1, PRSS12, RHBDL2, PCSK6, TPSD1, ADAM22, USP10, PSMB10, PCSK5, ADAM8, ADAM19, MMP27, DDI1, ADAM20, BLMH, KDM8, CTSL, MST1, CTSW, SPG7, KLK4, KEL, TPSG1, CASP14,
PRSS37, ADAMTS12, CASP9, F9, CTSF, USP20, MMP3, CASP7, KLK5, ADAM23, MMP17, PRSS22, ADAMTS9, USP33, HP, C1S, SEC11C, KLK9, KLK12, RHBDD1, PAPPA, THOP1, TASP1, ADAMTS4, PRSS33,
F2, CTSC, ADAMTS6, CTSE, HGFAC, USP7, USP8, PSMB9, MBTPS2, ADAMTS5, CTRC, PREP, CASP5, KLKB1, ADAM18, SENP1, CTRL, PRRG2, C2, USP14, IMMP2L, MMP20, EEF1AKMT4-ECE2, CTRB1, BMP1,
ECE1, PRSS56, CASP2, CARD8, ADAMTS20, MMP7, TYSND1, F10, ADAM10, ADAM30, GZMM, PRSS54, ADAMDEC1, RHBDL3, GZMA, PSMA6, CELA1, USP9X, PRSS36, F7, F11, USP11, KLK10, MMP12, HGF,
CASP1, PGC, ADAM9, MMP21, MMP16, CFI, CASP12, ADAMTSL2, PRRG3, GZMK, PCSK7, ADAM17, CTSB, PIK3IP1, ECE2, DDI2, MME, PSEN1, PLG, CTSD, CLCA4, USP37, CTSV, HPR, USP34,
HTRA3, RHBDF2, MASP2, TPSB2, TPP2, CASP10, PARL, MMP11, PCSK2, PRSS58, PLAT, MMP9, LGMN, LTF, F3, NRDC, AFG3L2, MMP14, CASP4, ADAMTS1, NAPSA, CELA2B, ADAMTS16, PRSS53, MMP28,
BACE1, PSMB8, CTSZ, DAG1, KLK2, TRABD2B, ADAM33, RCE1, PRRG1, PRSS21, ZMPSTE24, PSMB7, MBTPS1, ACR, CTSH, NRIP3, USP12, MMP1, TRABD2A, ADAMTS17, USP27X, CELA3B, SHH, PGA4, MMP23B,
PITRM1, ADAM32, PRSS38, ERAP2, USP2, ADAM21, CFD, ATG4D, USP30, CASP8, PCSK9, LPA, USP16, MEP1A, FAP, ADAM29, PROZ, PLAU, MMP15, ADAMTS13, PRSS2, PRSS57, KLK1, TPSAB1, SPRTN,
MMEL1, RHBDL1, CFLAR, ADAMTS2, CLPP, ADAMTS10, ESPL1, CTSK, TMPRSS13, USP1, REN, UCHL1, USP29, GZMH, CASP3, KLK15, ADAM7, PIDD1, CELA3A, NLN, PSMB6, ADAMTS14, ACE, SEC11A, ATG4B,
ADAM11, ATG4A, ADAMTS3, HTRA1, KLK14, MMP8, PRTN3, ADAM15, RHBDF1, KLK11, TINAG, ELANE, FURIN, DHH, CFB, RHBDD3, APEH, TMPRSS2, PRSS50, HTRA4, BACE2, IHH, PRSS3, PDIA3, KLK3,
CLCA2, CTRB2, PGA5, TMPRSS4, TMPRSS3, ADAMTS15, HABP2, PMPCB, NRIP2, ADAMTS19, SFRP1, IDE, F12, USP15, ECEL1, OMA1, ADGRG6, ADAMTS18, PSMB5, TPP1, CAPN7, HPN, CTSG, USP6, ADAM28,
UBAC2, CTSS, C1R, PROC, CLCA1, ADAM2, MMP10, ERAP1, KLK7, MMP2
